Potos flavus: curated Gene Ontology annotations
Source: UniProt-GOA
Evidence codes: ISS sequence or structural similarity

mitochondrial inner membrane (cellular component, GO:0005743)
- MT-ND2 (NADH-ubiquinone oxidoreductase chain 2): located in, ISS

NADH dehydrogenase (ubiquinone) activity (molecular function, GO:0008137)
- MT-ND2: enables, ISS
